Relations of Homo sapiens KCNC1 in MSigDB transcription factor motif sets, through Pathway Commons

KCNC1 has its expression controlled by ATF2; EGR1; EGR4; ESRRA; MAZ; NR3C1; SF1; SMAD1; SP1; SPZ1; VDR; ZBTB14; ZIC2.